Organism: Drosophila melanogaster
Source: Gene Ontology annotations
Aspect: biological process
Evidence codes: IMP mutant phenotype; TAS traceable author statement

Genes annotated directly (1):
- Rab5 (Rab5): involved in, TAS PMID:11136982; IMP PMID:12743108

GO term: synaptic vesicle to endosome fusion
Fusion of a synaptic vesicle with an endosome.
Identifier: GO:0016189
Parent terms: is a endosome organization; is a organelle fusion; part of synaptic vesicle endosomal processing
